# natural killer cell mediated cytotoxicity

Organism: Homo sapiens
Source: Gene Ontology annotations
Aspect: biological process
Evidence codes: IBA biological aspect of ancestor; IDA direct assay; IEA electronic annotation; IMP mutant phenotype; ISS sequence or structural similarity; NAS non-traceable author statement; TAS traceable author statement

The directed killing of a target cell by a natural killer cell through the release of granules containing cytotoxic mediators or through the engagement of death receptors.

Genes annotated directly (32):
- ARL8B (ARF like GTPase 8B): involved in, IMP PMID:24088571
- NECTIN2 (nectin cell adhesion molecule 2): involved in, IDA PMID:15607800; IEA
- TUBB (tubulin beta class I): involved in, NAS PMID:11120798
- PIK3R1 (phosphoinositide-3-kinase regulatory subunit 1): involved in, IDA PMID:16582911
- RAET1E (retinoic acid early transcript 1E): involved in, IDA PMID:15240696; IBA
- PVR (PVR cell adhesion molecule): involved in, IDA PMID:38289706; IBA; IEA
- KIR3DL1 (killer cell immunoglobulin like receptor, three Ig domains and long cytoplasmic tail 1): involved in, IMP PMID:18502829
- CLEC2A (C-type lectin domain family 2 member A): involved in, TAS PMID:20194751
- LYST (lysosomal trafficking regulator): involved in, IMP PMID:10648412; IMP PMID:6154765
- FCGR3A (Fc gamma receptor IIIa): involved in, IDA PMID:10318937; IDA PMID:23006327
- CD226 (CD226 molecule): involved in, IDA PMID:8673704
- ULBP2 (UL16 binding protein 2): involved in, IDA PMID:11239445; IDA PMID:37774496; IBA
- PLEKHM2 (pleckstrin homology and RUN domain containing M2): involved in, IMP PMID:24088571
- ULBP3 (UL16 binding protein 3): involved in, IDA PMID:11239445; IBA
- CD2 (CD2 molecule): involved in, IDA PMID:23006327
- ULBP1 (UL16 binding protein 1): involved in, IDA PMID:11239445; IDA PMID:29511613; IBA
- PIK3CB (phosphatidylinositol-4,5-bisphosphate 3-kinase catalytic subunit beta): involved in, IDA PMID:36248894
- RAET1G (retinoic acid early transcript 1G): involved in, IDA PMID:15240696; IBA
- KLRK1 (killer cell lectin like receptor K1): involved in, IDA PMID:17562706
- NKG7 (natural killer cell granule protein 7): involved in, ISS
- SLAMF7 (SLAM family member 7): involved in, NAS PMID:11698418
- TUBB4B (tubulin beta 4B class IVb): involved in, NAS PMID:11120798
- GZMB (granzyme B): involved in, IMP PMID:21795594; IDA PMID:32188940
- GRB2 (growth factor receptor bound protein 2): involved in, IDA PMID:16582911
- RAET1L (retinoic acid early transcript 1L): involved in, IBA
- CEBPG (CCAAT enhancer binding protein gamma): involved in, ISS; IEA
- GSDMB (gasdermin B): involved in, IDA PMID:34022140
- NFKBIZ (NFKB inhibitor zeta): involved in, IEA
- MICA (MHC class I polypeptide-related sequence A): involved in, IDA PMID:10426993; IDA PMID:21928280
- HCST (hematopoietic cell signal transducer): involved in, IDA PMID:16582911
- VAV1 (vav guanine nucleotide exchange factor 1): involved in, IDA PMID:16582911
- KIF5B (kinesin family member 5B): involved in, IMP PMID:24088571

Further genes annotated to more specific terms (3):
VAMP7, KLRF2, CORO1A

Identifier: GO:0042267
Synonyms: natural killer cell mediated cell death; natural killer cell mediated cell killing; NK cell mediated cell death; NK cell mediated cell killing; NK cell mediated cytotoxicity
Parent terms: is a leukocyte mediated cytotoxicity; is a natural killer cell mediated immunity
Child terms with annotated genes: natural killer cell mediated cytotoxicity directed against tumor cell target (1); natural killer cell degranulation (5)
